GO term: membrane
Species: Schizosaccharomyces pombe
Database: Gene Ontology annotations
Description: A lipid bilayer along with all the proteins and protein complexes embedded in it and attached to it.
Identifier: GO:0016020
Parent terms: is a cellular anatomical structure
Child terms with annotated genes: prospore membrane (36); plasma membrane (341); clathrin-coated pit (8); outer membrane (67); extrinsic component of membrane (28); organelle membrane (1020); phagophore assembly site membrane (21); ascus membrane (2); nuclear outer membrane-endoplasmic reticulum membrane network (389); coated membrane (31); prospore membrane leading edge (3); side of membrane (125); plasma membrane region (45); membrane protein complex (278); membrane microdomain (3); spore inner membrane (14)
Aspect: cellular component
Further genes annotated only to more specific terms: 876
Evidence codes: EXP inferred from experiment; IBA biological aspect of ancestor; IC inferred by curator; IDA direct assay; IEA electronic annotation; IMP mutant phenotype; ISM sequence model; ISO sequence orthology; ISS sequence or structural similarity

Genes annotated directly (31):
- thi5 (DNA-binding transcription factor Thi5): is active in, ISM PMID:11790253
- cpc2 (40S ribosomal protein RACK1): located in, EXP PMID:11263963; IEA
- ags1 (cell wall alpha-1,3-glucan synthase Ags1): is active in, IDA PMID:10087262 | located in, IEA
- cnx1 (calnexin Cnx1): is active in, IDA PMID:7621821; IDA PMID:7876257
- pik3 (phosphatidylinositol 3-kinase Pik3): is active in, IMP PMID:8719881; IBA
- bsd1 (heavy metal ion homeostasis protein): located in, ISS; IEA
- str3 (siderophore-Fe(3+) transporter Str3): is active in, IDA PMID:29549126
- tam14 (protein tam14): located in, ISS; IEA
- pma1 (P3-type proton ATPase Pma1): is active in, IDA PMID:2878925 | located in, IEA
- apm3 (AP-3 adaptor complex subunit Apm3): located in, EXP PMID:16823372; IEA
- SPOM_SPAC7D4.12C (uncharacterized protein): is active in, ISM
- dsd1 (dihydroceramide delta-4 desaturase): is active in, ISO | located in, IEA
- erm2 (aminopeptidase): located in, EXP PMID:10759889; IEA
- bqt4 (integral nuclear inner membrane protein Bqt4): is active in, IDA PMID:37694715
- SPOM_SPAC637.03 (uncharacterized protein): is active in, ISM | located in, IEA
- exg2 (glucan glucosidase exg2): is active in, IDA PMID:20852022
- abc3 (multi drug resistance-associated protein abc3): is active in, IDA PMID:28193844; IDA PMID:29549126 | located in, IEA
- yam8 (plasma membrane stretch-activated calcium ion channel Yam8): is active in, IDA PMID:11016847
- wbp1 (dolichyl-diphosphooligosaccharide--protein glycotransferase subunit Wbp1): located in, ISS; IEA
- SPOM_SPAC750.02C (transporter): is active in, IC | located in, IEA
- krp1 (kexin): is active in, IDA PMID:7813430
- mam4 (protein-S isoprenylcysteine O-methyltransferase Mam4): located in, EXP PMID:9032282; IEA
- css1 (inositol phosphosphingolipid phospholipase C Css1): is active in, IDA PMID:11514435; IBA
- sre2 (membrane-tethered transcription factor): is active in, ISM PMID:11790253 | located in, IEA
- shk2 (PAK-like kinase Shk2): is active in, IDA PMID:9660818
- stm1 (G-protein-coupled receptor Stm1): is active in, IDA PMID:11461899; IDA PMID:12882583
- fnx2 (vacuolar amino acid transmembrane transporter Fnx2): located in, EXP PMID:10759889; EXP PMID:16823372; IEA
- bgs3 (cell wall 1,3-beta-glucan synthase catalytic subunit Bgs3): located in, EXP PMID:12582133; IEA
- SPOM_SPCC285.05 (purine nucleoside transmembrane transporter): is active in, IC
- gpt2 (UDP-N-acetylglucosamine--dolichyl-phosphate N-acetylglucosaminephosphotransferase): is active in, EXP PMID:7893167; IBA | located in, IEA
- erd101 (EXS domain-containing protein): is active in, ISO | located in, IEA

Genes annotated directly: located in, IEA (436):
vcx1 SPOM_SPAC1399.01C cox18 ght4 mug89 ist2 SPOM_SPBC36.01C SPOM_SPCC622.07 SPOM_SPAC977.17 phb2 pho8 elo1 pho842 sil1 SPOM_SPBPB10D8.06C chs2 etp1 mmp2 ear1 lag1 fex2 tlc4 ste20 fip1 ppt1
rbd1 ura3 erg4 SPOM_SPCC622.01C zip2 SPOM_SPAC3A12.08 chc1 SPOM_SPAC2C4.09 SPOM_SPBC887.17 cox1 SPOM_SPAC11D3.19 msy2 hmt1 SPOM_SPBC1348.07 elo2 SPOM_SPAPB24D3.02C SPOM_SPBC15C4.04C SPOM_SPAC24H6.13 pex32 SPOM_SPAC688.16 cox14 vps35 SPOM_SPAC23H3.12C SPOM_SPAC4C5.03 otg1
sul1 kha1 ice2 oxa102 SPOM_SPAC26F1.08C fnx1 fur4 thi9 SPOM_SPBC27B12.12C tco1 cmr2 plt1 tre1 pho84 zip3 mfs3 mfc1 SPOM_SPAC3H1.08C tim18 SPOM_SPAC57A7.05 SPOM_SPBC947.06C dni1 hob2 SPOM_SPAC57A10.07 mug57
psg1 sss1 sec6102 SPOM_SPBC13E7.07 pet3 wtf11 apl3 SPOM_SPBPB2B2.14C dnf1 stt3 sbg1 yta12 sdh3 SPOM_SPCC61.05 cta4 SPOM_SPAC14C4.10C bgs1 SPOM_SPCC61.04C sdg1 tsp0 meu10 SPOM_SPBC530.02 toe3 SPOM_SPCC191.03C otg3
svp26 sdh1 SPOM_SPAC1F5.03C SPOM_SPBC32F12.12C SPOM_SPAC56F8.15 SPOM_SPAC11D3.08C vti1 ept1 ykt6 neo1 sft2 erg28 cyt1 abc2 rip1 atp9 sed5 ogm2 SPOM_SPCC320.08 mug65 atg2402 cdc42 SPOM_SPBC30B4.09 pdt1 pat10
fhn1 ent1 mug73 SPOM_SPCC18.02 SPOM_SPBC23G7.13C vsb1 snx12 mug86 SPOM_SPCC1529.01 dnf2 pfa5 bbl1 apl2 ght2 pob1 bsu1 vhc1 gpi1 gms1 erg24 min8 cis4 meu34 tts1 ost2
crr1 gdt2 mfs1 izh2 qcr7 SPOM_SPCC737.05 mug97 ght5 pep12 SPOM_SPBPB2B2.19C SPOM_SPBC21B10.15 vht1 gmh5 pub1 spx2 npp1 gmh4 nhe1 SPOM_SPAC869.03C SPOM_SPAC1039.01 erd2 ptr2 fun14 tom6 dni2
SPOM_SPCC320.05 SPOM_SPBC21B10.09 ogm4 gyp51 SPOM_SPBC1271.10C lac1 SPOM_SPAC9.08C cog2 osr2 SPOM_SPBC36.02C phb1 swp1 hem25 mnr2 mug109 gas5 mug126 nce101 sul2 SPOM_SPAC644.13C shy1 zrt1 SPOM_SPCC576.17C SPOM_SPBPJ4664.05 SPOM_SPBC405.02C
wsc1 cog3 mok11 alo1 rod1 apm4 pdr1 sre1 SPOM_SPAC3G6.05 SPOM_SPBC3H7.08C cch1 SPOM_SPCC569.05C mug111 gma12 ftm5 pis1 erg11 dms1 SPOM_SPCC794.04C clc1 SPOM_SPBC1271.08C yip5 gas1 gmh3 ost1
trk1 atp16 tvp23 mam2 sym1 SPOM_SPAC23C11.06C SPOM_SPBPB2B2.16C fex1 SPOM_SPCC126.08C SPOM_SPBC1348.05 SPOM_SPAC2E12.03C SPOM_SPAC3H1.06C emc3 opt3 SPOM_SPAC6F6.04C lvs1 lcl3 qcr9 SPOM_SPBC887.02 get2 spc2 tim11 mtl2 str2 tlg1
SPOM_SPCC622.03C pmr1 SPOM_SPAC212.04C rhb1 sst1 SPOM_SPCC965.13 SPOM_SPCC794.06 fsf1 rsn1 mug45 sec11 SPOM_SPCC553.12C mmp1 SPOM_SPBPB10D8.04C SPOM_SPAC9E9.04 lcb2 sec61 SPOM_SPBC409.08 SPOM_SPBC18H10.18C SPOM_SPAC2G11.09 orm1 gmh2 bor1 SPOM_SPAC1782.02C mok13
mam301 SPOM_SPAC11E3.10 SPOM_SPCC1672.09 erv29 SPOM_SPBP4H10.07 noc4 emc6 SPOM_SPCC622.06C rmp1 mor2 slc1 gpi2 qcr2 SPOM_SPBPB10D8.05C izh3 pvg3 knh1 SPOM_SPCC74.04 tgp1 SPOM_SPAC18B11.03C SPOM_SPAC1399.02 atp3 SPOM_SPBC21C3.06 ivn1 lcb1
mae1 SPOM_SPAC1B3.15C SPOM_SPCC1682.06 SPOM_SPBPB10D8.07C rft1 ght1 mug4 sod22 sec17 ctr6 cta3 thi7 mug110 sut1 meu29 vps5 cox3 vps68 pps1 ght8 SPOM_SPBPB8B6.02C SPOM_SPAP14E8.05C SPOM_SPAC4H3.03C ltc1 pmc1
its8 ght6 ogm1 SPOM_SPCC622.02 ctr4 bgs4 mnl1 pdh1 SPOM_SPAC212.01C SPOM_SPAC922.05C SPOM_SPBC32F12.07C ahk1 erv14 tlg2 SPOM_SPBC16A3.12C ras1 SPOM_SPBC713.07C ole1 atm1 bgs2 ypf1 aps2 gpi14 pub2 erd1
gos1 rer1 SPOM_SPAC23H4.13C SPOM_SPAC56F8.12 psg2 spc1 ftm1 SPOM_SPBC16A3.17C SPOM_SPCC584.13 rbd3 cfh2 pmp31 trk2 yip3 bem46 ctr5 rga5 syb1 amt1 cox10 SPOM_SPAC750.06C pet2 pho841 ght3 scs7
pmp3 amt2 SPOM_SPBC19C7.11 sec22 spc3 pex13 erg1 rbd2 cox2 mok14 ted1 str1 ina22 SPOM_SPAC15A10.06 yme1 tda3 oxa101 SPOM_SPCC794.03 rcf2 SPOM_SPBC887.12 SPOM_SPAC4F10.16C SPOM_SPAC29B12.14C frp2 tcb1 SPOM_SPAC652.01
SPOM_SPBC16G5.07C amt3 SPOM_SPAC5D6.04 gmh1 SPOM_SPBC14C8.15 SPOM_SPAC15E1.02C bfr1 gwt1 pma2 SPOM_SPBPB2B2.07C gaa1 map3 rho4 mgr2 SPOM_SPBCPT2R1.04C rbd4 caf5 btn1 msy1 gmh6 emp46 abc1 SPOM_SPAC688.12C pdi3 apl1
git3 abc4 ric8 SPOM_SPBC20F10.02C pho843 gab1 crd1 mib1 psy1 SPOM_SPAC977.06 pet1

Genes annotated directly: is active in, IBA | located in, IEA (64):
SPOM_SPAC323.07C SPOM_SPBC3E7.09 omh3 SPOM_SPAC1039.04 cta5 omh5 itr1 mdl1 SPBC460.01c pmd1 agp3 put4 amf1 SPOM_SPAC14C4.07 meu22 vps10 mam1 itr2 omh6 dal52 omh4 SPBC460.05 omh2 emp70 mmt1
SPOM_SPAPB1E7.08C tna1 SPOM_SPCPB1C11.02 cob1 SPOM_SPCPB1C11.03 ynd1 SPOM_SPCC4B3.13 SPOM_SPCC757.11C SPOM_SPAC11D3.18C isp5 SPOM_SPAPB1A10.07C dap1 SPOM_SPBC1652.02 SPOM_SPBC1683.12 cat1 SPOM_SPCC1672.11C SPOM_SPCC613.01 dal51 SPOM_SPBC359.01 zhf1 omh1 hfl1 SPOM_SPAC26H5.07C nrg1 SPOM_SPCC613.02
SPOM_SPBPB10D8.01 SPOM_SPCC330.07C mns1 gms2 SPOM_SPAC11D3.06 SPOM_SPBC18A7.02C SPOM_SPAC3A12.06C ncs1 ccc2 trp663 SPOM_SPCC757.13 aat1 per1 dip5

Genes annotated directly: is active in, IBA (40):
ale1, atg15, bag101, bag102, bip1, ctl1, dnm1, dss4, ftp105, gda1, inp53, lmb1, mgl1, myo51, myo52, obr1, osh41, osh42, osh6, oss1, pik1, pkd2, rdi1, sbh1, sgt2,
SPOM_SPAC1782.12C, SPOM_SPBC409.18, SPOM_SPCC594.04C, sst2, syj1, syj2, trp1322, vma11, vma16, vma3, vma7, vps1, vps3, ymr1, ypt4
